multicellular organismal response to stress (GO:0033555)
Mus musculus, miEAA, GO Annotations indirect mature

microRNAs (69):
- mmu-miR-362-5p
- mmu-miR-335-3p
- mmu-miR-466j
- mmu-miR-1192
- mmu-miR-5123
- mmu-miR-340-5p
- mmu-miR-301b-3p
- mmu-miR-466d-5p
- mmu-miR-26b-5p
- mmu-miR-17-5p
- mmu-miR-297c-5p
- mmu-miR-499-5p
- mmu-miR-696
- mmu-miR-466n-5p
- mmu-miR-19b-3p
- mmu-miR-148a-3p
- mmu-miR-23a-5p
- mmu-miR-410-3p
- mmu-miR-374b-5p
- mmu-miR-21a-5p
- mmu-miR-495-3p
- mmu-miR-216a-5p
- mmu-miR-466i-5p
- mmu-miR-466k
- mmu-miR-205-5p
- mmu-miR-3065-5p
- mmu-miR-669f-3p
- mmu-miR-324-3p
- mmu-miR-185-5p
- mmu-miR-486a-5p
- mmu-miR-136-5p
- mmu-miR-741-3p
- mmu-miR-466f-5p
- mmu-miR-34b-5p
- mmu-miR-2861
- mmu-miR-297b-5p
- mmu-miR-18a-5p
- mmu-miR-466m-5p
- mmu-miR-181a-5p
- mmu-miR-882
- mmu-miR-26a-5p
- mmu-miR-19a-3p
- mmu-miR-22-3p
- mmu-miR-214-3p
- mmu-miR-687
- mmu-miR-149-5p
- mmu-miR-494-3p
- mmu-miR-369-3p
- mmu-miR-223-3p
- mmu-miR-9-5p
- mmu-miR-3473a
- mmu-miR-20a-5p
- mmu-miR-210-3p
- mmu-miR-365-3p
- mmu-miR-466h-5p
- mmu-miR-132-3p
- mmu-miR-217-5p
- mmu-miR-30e-5p
- mmu-miR-466q
- mmu-miR-297a-5p
- mmu-miR-301a-3p
- mmu-miR-7b-5p
- mmu-miR-568
- mmu-miR-344d-3p
- mmu-miR-669m-5p
- mmu-miR-466l-5p
- mmu-miR-144-3p
- mmu-miR-344e-3p
- mmu-miR-152-3p
